# T cell, Corpus callosum

Organism: Mus musculus
Source: CellMarker 2.0
Tissue: Corpus callosum
Condition: normal

Marker genes (2):
- Ly6g (lymphocyte antigen 6 family member G): experiment (PMID 31182869)
- Cd3e (CD3 antigen, epsilon polypeptide): reported as CD3; experiment (PMID 31182869)

Cell Ontology: CL:0000084
Papers: Central nervous system regeneration is driven by microglia necroptosis and repopulation. Nature neuroscience 2019 (PMID 31182869)
